Organism: Mus musculus
Source: MSigDB 2026.2.Mm, Mammalian Phenotype Ontology

Members (20):
Adcyap1, Atp7b, Cln3, Cyp4v3, Fam76b, Hgsnat, Matr3, Naxd, Npc1, Nr1h2, Pcare, Prcd, Prelp, Prph2, Ptpn6, Rsph9, Ss18l1, Susd4, Tnfaip3, Vps54

Set: MP_INCREASED_MICROGLIAL_CELL_ACTIVATION
increase in the change in morphology and behavior of a microglial cell resulting from exposure to a cytokine, chemokine, cellular ligand, or soluble factor, during the maturation to the fully active phagocytic form
Exact source: MP:0020448
